# JHU-029

Organism: Homo sapiens
Source: Enrichr library DepMap WG CRISPR Screens Sanger CellLines 2019
Set type: genes whose CRISPR knockout reduces the fitness of a cancer cell line
Resource: https://depmap.org/

Genes (589):
ABRAXAS1, ACIN1, ACLY, ACTB, ACTR1A, ACTR8, ADAP2, ADAR, ADAT3, AIFM1, AIRIM, AK3, AKTIP, ALG10B, ALG13, ALG5, ALG6, AMBRA1, AMD1, ANAPC15, ANKRD52, ANKRD65, AP1S2, ARFRP1, ARMC10,
ARPC2, ASCC1, ASCC3, ATG9A, ATP5MGL, ATP6V0E1, AZGP1, AZI2, BARD1, BCAP29, BIRC2, BMF, BNIP3, BRAP, BRAT1, BRD7, BRI3, BTAF1, BTBD7, BTF3, C19orf53, CAB39, CACYBP, CAMLG, CAPRIN1,
CASTOR3P, CBLL1, CCDC12, CCDC174, CCDC86, CCNC, CCNL1, CD3D, CD86, CDC25B, CDCA5, CDIPT, CDK12, CDK2, CDK5RAP3, CDK6, CENPT, CEP192, CEPT1, CFAP20, CHCHD3, CHD1, CHD4, CHMP1B, CHMP5,
CHTF18, CHTF8, CKAP2, CKS2, CLASRP, CMC1, CNOT1, CNOT9, COG2, COG3, COPS3, COX6A1, COXFA4, CPAMD8, CRIPTO, CSTF1, CTAG1B, CTAGE9, CTC1, CTDNEP1, CTU1, CTU2, CUL1, CWF19L2, CXCL2,
CYB5R4, DCP2, DDX1, DDX11, DDX51, DDX55, DEFB103B, DEFB104B, DEFB106B, DEFB115, DEFB129, DHX33, DICER1, DMRTC2, DNAJC9, DNMT1, DPAGT1, DPY30, DRD5, DROSHA, DSTN, DTWD1, EAF1, EBPL, EDF1,
EEF1G, EFR3A, EGFR, EHMT2, EIF1AY, EIF4G1, EIF4G2, ELL2, ELOF1, ELP2, ELP5, EMC3, EMC7, ENHO, ENO1, EP400, ERI1, ERVV-1, ESCO2, EXOC2, EXOSC10, FAAP24, FAHD2B, FAM120A2P, FAM133B,
FAM168A, FAM204A, FAM25A, FAM50A, FAM86C1P, FAM91A1, FANCI, FCHO2, FEN1, FERMT1, FNTB, FRG1, FRG2C, FTSJ3, FUBP1, FXN, GABPB1, GAPDH, GEMIN2, GET3, GGNBP2, GGT1, GLRX3, GNB1L, GOLGA7,
GOLGA8M, GOLT1B, GOT2, GPATCH1, GPATCH2, GPI, GPR37L1, GPR61, GPX4, GTF2H4, GTF2IRD2, GTF2IRD2B, GTF3C3, GTF3C4, GTF3C5, GTSE1, H2AZ1, H2BC12, H2BC21, H2BC26, H3C1, H3C15, HAPSTR1, HBG1, HBS1L,
HEPN1, HIBCH, HMGB3, HMGCLL1, HNRNPF, HNRNPM, HSCB, HSD17B12, HSP90B1, HSPA13, HUWE1, HYOU1, IFNL2, IFNL3, IGLON5, IMMT, ING3, INHBE, INO80B, INPP5K, INS, INTS10, INTS13, INTS14, INTS15,
INTS5, IPPK, ITGB1, JPT1, KANSL1, KAT2A, KAT5, KCTD9, KDM8, KIF15, KIF18B, KIF20A, KIFBP, KRABD4, KRT6C, KRT8, KRT81, KRTAP12-4, KRTAP19-6, KRTAP4-4, KRTAP5-5, KRTAP9-6, LAGE3, LAIR1, LARP1,
LCE2B, LEMD2, LGALS9, LGALS9C, LIMS4, LIN54, LLPH, LSM10, MAD2L1BP, MAFG, MAGED4, MANBAL, MAP1LC3B, MAPRE1, MARCHF5, MAU2, MBTPS1, MCL1, MCMBP, MCPH1, MCTS1, MED12, MED19, MED24, MED26,
MED29, METAP1, METTL15, METTL3, METTL5, MICB, MIS18A, MIS18BP1, MITD1, MIX23, MMS19, MNAT1, MND1, MOB4, MOCS3, MPHOSPH8, MRE11, MRGPRX3, MRPL10, MRPL17, MRPL35, MRPS17, MRPS30, MRPS5, MT1HL1,
MTIF2, MUCL1, MYH9, MYL12A, NAA25, NAA38, NACA, NAE1, NAF1, NASP, NBAS, NCF1, NDC1, NDOR1, NDUFAB1, NELFA, NELFE, NFATC2IP, NFE2L3, NFYB, NGLY1, NHERF4, NHLRC2, NIT2, NOC3L,
NOC4L, NOLC1, NOP2, NOP53, NOP9, NOTCH2NLA, NPHP3, NR2C2AP, NRBF2, NSMCE1, NSMCE2, NSMCE3, NSMCE4A, NUDCD3, NUMA1, NUP35, NUTM2F, OCM2, ODR4, OIP5, ORC3, ORC5, OSBP, PA2G4, PAF1,
PAIP1, PAXBP1, PELO, PFDN1, PFDN4, PFDN5, PGAM1, PGK1, PGS1, PI4KA, PICALM, PIK3C3, PIK3CA, PIN4, PLA2G10, PNISR, PNKP, POLR1D, POLR1E, POLR1G, POLR3G, POM121, POMZP3, POTEG, PPP1CA,
PPP2R2A, PPP2R3B, PPP2R3C, PPP4R2, PPP4R3A, PPRC1, PQBP1, PRAC1, PRB1, PRDM10, PRKRA, PSMD10, PSMD8, PTDSS1, PTMS, PTP4A1, PTPA, PTPN12, PTTG2, QRSL1, RAB10, RAB5C, RAB6A, RALBP1, RANBP2,
RAP1B, RBM10, RBSN, RCN2, REM1, RFC1, RFK, RFPL4A, RGPD2, RHOA, RHOC, RIC1, RICTOR, RMI1, RNASEK, RNF103-CHMP3, RNF114, RNF168, RNF40, RNF8, ROPN1B, RPAIN, RPL10, RPL26L1, RPL29,
RPL36AL, RPN1, RPN2, RPRD2, RPS19BP1, RRAGA, RRP36, RSPH9, RTCB, RTEL1, RTRAF, RTTN, RWDD4, SAFB, SART1, SASS6, SCAF1, SCARB2, SCGB1C1, SERBP1, SFSWAP, SFTA2, SHLD2, SHQ1, SKAP2,
SLC25A38, SLC25A5, SLC2A1, SLC33A1, SLC38A2, SLF2, SLX4, SMG7, SMS, SNAPIN, SNRPC, SOD2, SOFU1, SPAG5, SPATA31A3, SPRR1B, SPRR2G, SRP14, SRP72, SRPRB, SSX1, STAMBP, STIL, STN1, STT3A,
SUB1, SUGT1, SUMO1, SUPT4H1, SVBP, SYT15, TACC3, TADA2A, TAF1D, TAF2, TAF5, TBCC, TBCE, TBL1XR1, TCERG1, TEDC1, TELO2, TENT4B, TFAM, TFDP1, THAP11, THAP12, THG1L, TIMM22, TIMM29,
TIPARP, TIPRL, TLK2, TNFAIP3, TNPO1, TOMM20, TP63, TPRKB, TRA2B, TRAIP, TRAM1L1, TRAPPC13, TRAPPC2L, TRIM28, TRIM49, TRIP13, TSEN2, TTC19, TTC4, TTF1, TUBB4B, TUBG2, TXNRD1, TYMS, UBA3,
UBA5, UBA6, UBE2N, UBE2T, UFC1, UFL1, UFM1, UFSP2, UPK3BL1, UQCRH, UQCRQ, URM1, USE1, USP36, USP7, USP8, UTP23, VBP1, VCF2, VCX, VCX2, VDAC2, VHL, VMA21, VPS13D,
VPS16, VPS33A, VPS35, VPS37A, VPS54, VRK1, VTI1B, WAPL, WBP1, WDR46, WDR55, WDR7, WDR73, WDR74, WNK1, XAGE3, XCL1, XRCC2, XRCC3, XRN1, YARS2, YEATS4, YLPM1, YWHAE, ZC3H18,
ZCCHC7, ZCRB1, ZMAT2, ZNF141, ZNF236, ZNF273, ZNF285, ZNF593, ZNF705D, ZNF730, ZNF85, ZNF98, ZNHIT6, ZRSR2
